# Ndc80 complex

Organism: Arabidopsis thaliana
Source: Gene Ontology annotations
Aspect: cellular component
Evidence codes: IBA biological aspect of ancestor; IEA electronic annotation; ISS sequence or structural similarity

An essential outer kinetochore complex involved in the attachment of microtubule ends to the chromosomes during mitosis.

Genes annotated directly (4):
- AT1G61000 (kinetochore protein): part of, IEA; ISS; IBA
- AT3G08880 (plectin-like protein): part of, ISS
- AT3G48210 (kinetochore protein): part of, IEA; ISS; IBA
- AT3G54630 (kinetochore protein): part of, ISS

Identifier: GO:0031262
Synonyms: Nuf2-Ndc80 complex
Parent terms: is a protein-containing complex; part of outer kinetochore
